Phenotype: nerve terminal
Species: Drosophila melanogaster
Database: FlyBase phenotype annotations (phenotypic class, or the anatomical structure affected)
Description: The output region of a neuron, generally presynaptic but in insects often also locally postsynaptic. Typically containing large numbers of mitochondria in addition to presynaptic organelles.
Identifier: FBbt:00005112
Parent terms: is a cell component; part of neuron

Genes whose perturbation gives this phenotype (2):
- Bsg (Basigin): Bsg<δ265> (somatic clone) PMID:15928045
- Sec15 (Secretory 15): Sec15<2> (somatic clone, cell autonomous) PMID:15848801; Sec15<1> (somatic clone) PMID:15848801
